GO term: structural constituent of postsynapse
Species: Macaca mulatta
Database: Gene Ontology annotations
Description: The action of a molecule that contributes to the structural integrity of a postsynapse.
Identifier: GO:0099186
Parent terms: is a structural constituent of synapse
Child terms with annotated genes: structural constituent of postsynaptic specialization (9); structural constituent of postsynaptic actin cytoskeleton (7); structural constituent of postsynaptic intermediate filament cytoskeleton (3)
Aspect: molecular function
Evidence codes: IEA electronic annotation

Genes annotated directly (2):
- ACTN1 (actinin alpha 1): enables, IEA
- SPTBN2 (spectrin beta, non-erythrocytic 2): enables, IEA

Further genes annotated to more specific terms (19):
- NEFH (neurofilament heavy chain)
- INA (internexin neuronal intermediate filament protein alpha)
- LOC700393 (POTE ankyrin domain family member G)
- RAPSN (receptor associated protein of the synapse)
- TANC2 (tetratricopeptide repeat, ankyrin repeat and coiled-coil containing 2)
- NEFL (neurofilament light chain)
- MPP2 (MAGUK p55 scaffold protein 2)
- ACTG1 (actin gamma 1)
- ACTBL2 (actin beta like 2)
- ACTB (actin beta)
- SHANK1 (SH3 and multiple ankyrin repeat domains 1)
- LOC705671 (actin, cytoplasmic 1)
- DLG2 (discs large MAGUK scaffold protein 2)
- DLG1 (discs large MAGUK scaffold protein 1)
- DLG4 (discs large MAGUK scaffold protein 4)
- ACTE1 (actin epsilon 1)
- ACTL8 (actin like 8)
- DLG3 (discs large MAGUK scaffold protein 3)
- SHANK3 (SH3 and multiple ankyrin repeat domains 3)
